Transcription factor: ZNF335 (zinc finger protein 335)
Species: Homo sapiens
Database: ChEA3 tissue library, endocrine glands
Content: genes co-expressed with the factor in samples of this tissue

Co-expressed genes (300):
ZBTB43, CTD-2287O16.3, GOLGA2P11, OR4Q1P, RP11-95M15.2, NLRP10, C11orf87, ARL14EPL, RP11-294C11.7, LONRF2P1, COLEC10, ST13P12, RP11-618P13.1, CEBPB, AC171558.2, MMP3, RP5-1049G16.4, HAUS6P2, TARDBPP1, RP11-697E23.1, RP11-294C11.8, RP11-299H22.4, CEP295NL, H1-6, RP11-78F17.3,
TP53TG5, OR4H6P, MAGEB1, NR1D1, RP11-341G5.2, DKK1, AC073109.2, RP11-299H22.3, TNRC18P1, AC091813.2, OR11J5P, MAFG, AC171558.3, OR11J2P, ANKRD10, ALX1, SGCZ, EPG5, RP11-193H5.2, RP11-294C11.3, SPANXB1, IL13RA2, IL20, TSC22D2, AC139712.2,
RP11-294C11.1, MYEOV, RND3, PRPF19P1, RNASEH1P1, CTD-2083E4.5, DDX43P1, RPS19P6, RFPL4A, RP11-294C11.11, SLFNL1, LVRN, MAGEC3, SPANXC, PYDC2, AC133644.3, SETP6, KLF7P1, LINC00431, AC093616.4, CSN1S1, MMP1, AC171558.1, PDE7B, KLHL21,
SPANXD, MCTP1, RPL7P18, RAB3B, AMTN, TFF2, RMND5A, MPP3, CBLIF, RPS3P2, RP11-651J20.1, NCOA3, TRIML2, SERTAD2, POTEM, GNPDA1, NAA11, KRT34, OR4F15, TRIML1, CYP4A22, ZNF280A, NIPAL4, LHX1, CLDN14,
CPA4, OR4N4, PALM2AKAP2, ADORA2B, ZNF299P, PLPP4, CCDC144NL, RP11-983G14.5, FOXL1, CTD-2010I16.1, ACTR3BP4, CRY1, UBE2V1P12, NAP1L4P1, CDK5R1, STX3, MID1, TMPRSS11F, SIRT1, RNF103, NGF, PTPRR, SPRY4, DKK3, TNFSF9,
SQSTM1, FKBP15, BACH1, CSF2, CEACAMP6, GABRQ, RPSAP52, AC009303.3, CYCSP38, GADD45B, IRS2, CCT5P1, TMED7-TICAM2, RP11-81B23.1, RPL18AP3, RP11-472E5.3, SMCR8, NF1P6, YOD1, FOXC2, SPATA16, OR11H3P, KLF7, FNIP1, CEACAMP10,
CENPIP1, CSN3, CTAG2, RRAGC, ANO3, AC068491.3, DOK5, STATH, RNF103-CHMP3, OR51J1, ANKRD50, CREBRF, IL12A, OR4N3P, SERPINB7, TMCC1P1, CSN2, RP11-170N16.2, GULP1, HNRNPA3P9, PATL1, RPL21P133, OR4F14P, RP11-496I2.5, RP11-781M16.1,
S1PR3, FOXD1, ULBP2, RP11-983G14.2, MAGEB2, CEACAMP8, ANKRD33, AGPAT4, HCG4B, MMP13, HIVEP1, TENT4A, DNMT3B, PSG11, PLEKHM1, SLC6A15, MAPKAPK5P1, RP11-69H14.9, NBPF21P, RPS20P15, MBD1, RPP40P1, ADAM20P3, TEX13B, RP11-294C11.9,
SPATA25, RP11-200A13.1, FOLR3, RP11-288C17.1, GTF2IP6, SRP72P2, PSG6, ZSWIM6, CBX5P1, AC005336.4, CTD-2533G20.1, PRNP, VAC14, RP11-59E19.3, KITLG, RP11-397P13.6, ITPRIP, CTD-2102P23.1, BAIAP2, OR2H2, CTU1, ZNF296, SOX5P1, TPD52L3, SNAI1,
ADNP2, AC004945.1, PLCZ1, IQCJ-SCHIP1, SPANXA1, SPANXA2, MSANTD2P1, OTUD3, POU5F1P5, PTGES3P5, EIF3FP1, VGLL3, BCLAF1P1, MAPK6, FTH1P15, OR51A10P, SP4, NR1D2, RP11-536L3.4, SNX19P2, LITAF, OR51K1P, SOCS1, LRTM3, SYT14P1,
AL356585.1, AL356585.2, HTN3, ALOXE3, TSPYL6, WTAPP1, OR51B2, DUSP3, MIMS1, BAGE2, TEKT4, RP11-18B3.2, CYP4F11, GMEB2, RP11-551G24.2, GAD2, PSG3, BRDTP1, RP11-294C11.10, PTTG1, SUMO4, ZNF670, UNC5D, SH2D5, CTD-2026D23.1,
CH17-260O16.1, IL24, ANKRD30BP1, AC006355.3, RELT, OR11H13P, ATG12, RPS8P10, ATP13A3, OR4G4P, KBTBD8, RP11-290L1.4, RP11-278I4.1, RP11-526D8.7, OR52D1, PPP1R15B, SNAPC1, CSAG3, AC002075.3, USP36, VTA1P2, UCN2, SYS1, DUSP10, RP11-107K17.2
